Organism: Homo sapiens
Source: miEAA, GO Annotations indirect mature

microRNAs (53):
hsa-miR-605-3p, hsa-miR-7111-5p, hsa-miR-1207-5p, hsa-miR-346, hsa-miR-6134, hsa-miR-4525, hsa-miR-6853-3p, hsa-miR-27b-3p, hsa-miR-29a-3p, hsa-miR-6731-5p, hsa-miR-4795-3p, hsa-miR-4447, hsa-miR-625-5p, hsa-miR-3152-5p, hsa-miR-92a-2-5p, hsa-miR-5700, hsa-miR-6791-3p, hsa-miR-4524a-3p, hsa-miR-4493, hsa-miR-4745-5p, hsa-miR-4723-5p, hsa-miR-5698, hsa-miR-569, hsa-miR-27a-3p, hsa-miR-5010-5p,
hsa-miR-586, hsa-miR-3175, hsa-miR-516b-5p, hsa-miR-4665-5p, hsa-miR-9500, hsa-miR-126-5p, hsa-miR-4763-3p, hsa-miR-1299, hsa-miR-17-3p, hsa-miR-6126, hsa-miR-1275, hsa-miR-6077, hsa-miR-6836-3p, hsa-miR-6888-5p, hsa-miR-513a-5p, hsa-miR-6793-5p, hsa-miR-8085, hsa-miR-6870-5p, hsa-miR-6798-5p, hsa-miR-4472, hsa-miR-4782-5p, hsa-miR-6778-3p, hsa-miR-6829-3p, hsa-miR-155-5p, hsa-miR-5706,
hsa-miR-6721-5p, hsa-miR-4481, hsa-miR-4317

microRNA set: negative regulation of polynucleotide adenylyltransferase activity (GO:1904246)
